# iodine

Organism: Homo sapiens
Source: DSigDB
Evidence: text mining of abstracts

Genes named with it (76):
- ALB (albumin): PMID 23432005, 19735725, 20926981, 20874830, 22710988, 21163448
- ATM (ATM serine/threonine kinase): PMID 22503512, 23824415, 24251229, 23781316, 25089127, 22228332
- ATN1 (atrophin 1): PMID 20687399, 20453397, 21603172, 20820943, 20087681, 24740393
- AURKB (aurora kinase B): PMID 23014073, 20568456, 23376187, 21513497, 21513497
- AWAT2 (acyl-CoA wax alcohol acyltransferase 2): PMID 23397758, 24221277, 24067080, 21179279, 22064103, 19760415
- BBS9 (Bardet-Biedl syndrome 9): PMID 21820249, 20656980, 24052854, 19966154, 23658353, 24668958
- BCL2 (BCL2 apoptosis regulator): PMID 21849150, 19208092, 23258075, 20013611, 21362238, 20968180
- CASP3 (caspase 3): PMID 21849150, 20683023, 19208092, 20970418, 23485664, 23621257
- CBL (Cbl proto-oncogene): PMID 23607319, 21762085, 23436219, 21690268, 21878896, 23598436
- CD4 (CD4 molecule): PMID 21880145, 24409641, 20525230, 24740393, 22994016
- CFB (complement factor B): PMID 23885783, 23621432, 23796085, 23642439, 22962730, 24704050
- CNR1 (cannabinoid receptor 1): PMID 20351526, 19406594, 21364268, 25001085, 21520830, 23422321
- COG3 (component of oligomeric golgi complex 3): PMID 23987486, 24978326, 20824810, 22471242, 24487783, 24375266
- COL9A2 (collagen type IX alpha 2 chain): PMID 20599287, 24024368, 22473332, 23650151, 24049612, 25015474
- CXCR1 (C-X-C motif chemokine receptor 1): PMID 20820531, 21291210, 20575516, 23331076, 22950679, 24079395
- CYREN (cell cycle regulator of NHEJ): PMID 22950890, 24241910, 22988557, 24107815, 21507444, 22669926
- DDR2 (discoidin domain receptor tyrosine kinase 2): PMID 23486378, 22248969, 20142332, 23124070, 22323563, 23064295
- DIDO1 (death inducer-obliterator 1): PMID 22222482, 22434082, 21415143, 23916591, 23917811, 23142811
- DNER (delta/notch like EGF repeat containing): PMID 24946728, 23567677, 21190341, 24779145, 19703765, 23487959
- DSC2 (desmocollin 2): PMID 21526852, 22736492, 23196867, 24488699, 23566351, 21401021
- DUOX2 (dual oxidase 2): PMID 21543982, 23426615, 23239635, 21511237, 21511237, 23404134
- ESR1 (estrogen receptor 1): PMID 22234102, 21267453, 22310269, 24851113, 22027149
- EVA1C (eva-1 homolog C): PMID 22243245, 22116369, 21689387, 23931930, 23539720, 22178794
- F9 (coagulation factor IX): PMID 22248969, 24263684, 25010624, 20350937, 22323563, 23450088
- GCK (glucokinase): PMID 23280683, 24053230, 20418145, 23380060, 23380060
- GPX1 (glutathione peroxidase 1): PMID 25049744, 21878580, 21287367, 23219737, 20517655, 22973361
- HBB (hemoglobin subunit beta): PMID 21158321, 24126230, 23571818, 20558038, 21163448, 23213689
- HYCC1 (hyccin PI4KA lipid kinase complex subunit 1): PMID 23138384, 23238365, 20872188, 21597627, 24182781
- IFNA17 (interferon alpha 17): PMID 20022216, 21544984, 22635082, 21053668, 24779222
- IGFBP1 (insulin like growth factor binding protein 1): PMID 23597776, 20799593, 20799593, 21071158, 21071158, 24558895
- IGHD2-15 (immunoglobulin heavy diversity 2-15): PMID 24424046, 21349653, 23916591, 23917811, 23917811, 23142811
- IGLL1 (immunoglobulin lambda like polypeptide 1): PMID 21343493, 24464451, 20970940, 23761783, 21738937, 23776909
- IGLL3P (immunoglobulin lambda like polypeptide 3, pseudogene): PMID 23389302, 19966154, 19882500, 22340265, 21956426, 21273928
- IL10 (interleukin 10): PMID 24067460, 21603172, 24464449, 20395386, 21544984
- IL4 (interleukin 4): PMID 20356390, 21087095, 21603172, 21544984, 24740393
- IL6 (interleukin 6): PMID 22205359, 23258075, 21540553, 21375605, 20608029, 22623891
- INS (insulin): PMID 23060123, 23060123, 23171625, 20094821, 23231775, 23031790
- KRT6B (keratin 6B): PMID 21725630, 23436099, 23054994, 23924579, 24391938, 23349472
- LCN2 (lipocalin 2): PMID 23325448, 24566288, 22864374, 22864374, 20888104, 20888104
- MMP9 (matrix metallopeptidase 9): PMID 24583051, 21267453, 23919647, 23919647, 22427529
- MPO (myeloperoxidase): PMID 20105185, 23096760, 23041244, 20361146, 21529102, 21089453
- MRS2 (magnesium transporter MRS2): PMID 24979101, 23306957, 23677562, 21683939, 21134553, 23436099
- NKX2-1 (NK2 homeobox 1): PMID 22555839, 23917811, 20926227, 20926227, 24712572, 24712572
- NR4A3 (nuclear receptor subfamily 4 group A member 3): PMID 21738495, 23517873, 21429666, 21414837, 21431914
- PAX8 (paired box 8): PMID 23436219, 21878896, 23598436, 23594881, 24248179
- PCNA (proliferating cell nuclear antigen): PMID 23705792, 24264724, 23373220, 24062131, 21655641, 22827957
- PGP (phosphoglycolate phosphatase): PMID 22311734, 20683023, 21071158, 21087095, 21709443, 23475264
- PGR (progesterone receptor): PMID 21240322, 22234102, 22310269, 24851113, 24423317, 24423317
- PLXNA3 (plexin A3): PMID 23127059, 24064731, 19748264, 21992360, 21320367, 23677562
- PMP2 (peripheral myelin protein 2): PMID 20443540, 22241245, 20672845, 24013450, 23061437, 24445339
- PNPLA3 (patatin like domain 3, 1-acylglycerol-3-phosphate O-acyltransferase): PMID 21470220, 21160213, 20608029, 24001137, 23919647, 23203253
- PRG4 (proteoglycan 4): PMID 21968267, 22222609, 22962423, 19657813, 24037884, 21089697
- PTH (parathyroid hormone): PMID 24397729, 20205099, 21298988, 21298988, 21630080, 21173898
- ROS1 (ROS proto-oncogene 1, receptor tyrosine kinase): PMID 24067460, 24417651, 20503473, 20087681, 22663304, 22949836
- SCARNA5 (small Cajal body-specific RNA 5): PMID 21531298, 21575108, 21386735, 22819448, 22949836
- SERPINA7 (serpin family A member 7): PMID 19657813, 24847452, 23007317, 24449667, 25021391, 23857380
- SHC3 (SHC adaptor protein 3): PMID 23569568, 24791670, 23978295, 24722527, 24798436, 21355471
- SLC16A2 (solute carrier family 16 member 2): PMID 24763672, 24763672, 20679730, 20679730, 21794198, 21794198
- SLC25A20 (solute carrier family 25 member 20): PMID 20459031, 23328070, 20568456, 24186589, 23043431, 19997993
- SLC5A5 (solute carrier family 5 member 5): PMID 21428212, 22468225, 23404348, 24296083, 24296083, 21862234
- SLC5A8 (solute carrier family 5 member 8): PMID 23155081, 23086027, 23931930, 23984597, 23421109
- SLC7A1 (solute carrier family 7 member 1): PMID 24464603, 24067460, 22228198, 20838926, 24426327, 21239481
- SMUG1 (single-strand-selective monofunctional uracil-DNA glycosylase 1): PMID 21285923, 22591760, 21220972, 21113691, 22435913, 23928981
- SST (somatostatin): PMID 23339762, 21704168, 24558895, 20075583, 22303734, 21914308
- TACR2 (tachykinin receptor 2): PMID 21879263, 22434518, 21982575, 20300595, 23421108, 21966647
- TARBP2 (TARBP2 subunit of RISC loading complex): PMID 20217273, 24705486, 21239157, 22689347, 24166998, 19946757
- TCP1 (t-complex 1): PMID 20495084, 23996016, 20571800, 20803203, 20488639, 24394853
- TENM1 (teneurin transmembrane protein 1): PMID 22270993, 24305921, 24075674, 20813788, 22985118, 24721322
- TG (thyroglobulin): PMID 23274361, 22136850, 21976723, 21134539, 23316684, 21508143
- TNF (tumor necrosis factor): PMID 22205359, 20683023, 20683023, 20683023, 24957380, 24168730
- TNFAIP1 (TNF alpha induced protein 1): PMID 23178069, 23596164, 23677220, 24195492, 22874138, 23953955
- TP53 (tumor protein p53): PMID 20306985, 22829208, 22439615, 24764719, 22485175, 23122984
- TRAPPC9 (trafficking protein particle complex subunit 9): PMID 23395750, 20374898, 22982439, 20845807, 22099052, 19490733
- TSHR (thyroid stimulating hormone receptor): PMID 23550955, 21989446, 22095001, 22948761, 20578901, 23182952
- TXN (thioredoxin): PMID 21257785, 25070364, 24352958, 21287367, 22369680
- ZNF77 (zinc finger protein 77): PMID 24383104, 23536285, 23742290, 22136847, 22551127, 23939918
